Organism: Rattus norvegicus
Source: miEAA, GO Annotations indirect mature

microRNAs (5):
- rno-miR-322-5p
- rno-miR-34a-5p
- rno-miR-26b-5p
- rno-miR-16-5p
- rno-miR-338-3p

microRNA set: cyclin D1-CDK4 complex (GO:0097128)
